Cell type: plant embryo, plant embryo
Species: Oryza sativa
Database: Plant Cell Marker DataBase
Plant Ontology: PO:0009009
Tissue: plant embryo

Markers, bulk rna-seq evidence (98):
- LOC4324982 (cysteine proteinase EP-B 1)
- LOC107281333 (uncharacterized LOC107281333)
- Os02g0546800
- Os09g0325500
- LOC_Os10g29900
- LOC4346890 (succinate dehydrogenase [ubiquinone] iron-sulfur subunit 2, mitochondrial-like)
- LOC4331676 (uncharacterized LOC4331676)
- LOC9268195 (uncharacterized LOC9268195)
- Os11g0549660
- LOC4335068 (lectin-like)
- LOC4350315 (AP2-like ethylene-responsive transcription factor BBM1): PMID 21226959, 30542157
- LOC4339655 (oil body-associated protein 1A)
- MFT2 (protein MOTHER of FT and TFL1 homolog 2-like): PMID 21226959, 22443345, 32170894
- LOC4345260 (uncharacterized LOC4345260)
- LOC4349263 (class II metallothionein-like protein 1A)
- LOC4348981 (probable aquaporin TIP3-1)
- LOC9271873 (ethylene-responsive transcription factor ABI4)
- Os06g0473800
- LOC_Os03g05550
- LOC_Os06g25940
- LOC4344574 (cocosin 1)
- LOC_Os11g42690
- LOC107275715 (pistil-specific extensin-like protein)
- LOC4332728 (2,3-bisphosphoglycerate-independent phosphoglycerate mutase)
- LOC_Os01g35610
- OsEnS-119
- LOC4335679 (11-beta-hydroxysteroid dehydrogenase 1A-like)
- LOC9266106 (uncharacterized LOC9266106)
- LOC4325912 (uncharacterized LOC4325912)
- LOC4325553 (oil body-associated protein 2A)
- LOC4350451 (dehydrin Rab16D-like)
- LOC_Os12g14939
- LOC9269350 (cycloartenol-C-24-methyltransferase 1-like)
- Os04g0618400
- LOC_Os10g32030
- LOC_Os05g35370
- LOC9271353 (uncharacterized LOC9271353)
- LOC4327885 (zinc finger CCCH domain-containing protein 10-like)
- Os02g0463700
- LOC4348773 (glycine-rich cell wall structural protein 2-like)
- Os08g0373900
- LOC_Os08g15430
- LOC4346439 (uncharacterized LOC4346439)
- LOC_Os09g10860
- Os02g0454300
- LOC4344595 (non-specific lipid-transfer protein A)
- LOC4330586 (nuclear transcription factor Y subunit B-3)
- LOC4352296 (uncharacterized LOC4352296)
- LOC4330832 (alpha-amylase-like)
- LOC4346886 (uncharacterized LOC4346886)
- LOC4328522 (protein RGF1 INDUCIBLE TRANSCRIPTION FACTOR 1)
- LOC4334744 (11-beta-hydroxysteroid dehydrogenase B)
- LOC4337759 (glucose and ribitol dehydrogenase homolog)
- LOC4326568 (oleosin)
- LOC4324314 (B3 domain-containing protein VP1-like): PMID 21226959, 33264008
- LOC4334098 (late embryogenesis abundant protein 47)
- OsLEA31
- LOC9267086 (peroxygenase)
- LOC4329975 (AP2-like ethylene-responsive transcription factor PLT2)
- LOC4341722 (AP2-like ethylene-responsive transcription factor AIL5)
- Os12g0530300
- LOC_Os11g22630
- LOC_Os12g11050
- LOC_Os10g31620
- OsDT11
- Os06g0366632
- LOC_Os07g22230
- LOC9270335 (TPD1 protein homolog 1B-like)
- LOC4334398 (cupincin-like)
- LOC9271760 (uncharacterized LOC9271760)
- OsEnS-51
- LOC4345812 (alpha-amylase isozyme 3E-like)
- LOC9267151 (uncharacterized LOC9267151)
- LOC4333479 (uncharacterized LOC4333479)
- LOC107276315 (AP2-like ethylene-responsive transcription factor AIL5)
- LOC_Os06g24480
- LOC4338635 (Membrane protein PM19L)
- LOC4352184 (11-beta-hydroxysteroid dehydrogenase A)
- LOC107276517 (serine carboxypeptidase-like 13)
- Os02g0499300
- LOC4324064 (em-like protein)
- LOC4325025 (B3 domain-containing protein Os01g0905400-like)
- LOC107277010 (histone-lysine N-methyltransferase, H3 lysine-9 specific SUVH1)
- LOC4346728 (oleosin 16 kDa-like)
- LOC4346534 (uncharacterized LOC4346534)
- Os06g0265100
- LOC4329813 (glycine-rich cell wall structural protein)
- LOC4350789 (antimicrobial peptides)
- LOC4331751 (late embryogenesis abundant protein, group 3)
- LOC4341593 (uncharacterized LOC4341593)
- OsRALF-40
- LOC4347138 (alanine aminotransferase 2)
- LOC4344051 (peroxidase 2)
- LOC4346351 (dehydration-responsive element-binding protein 2C-like)
- OsEnS-114
- LOC4342865 (ethylene receptor 4-like)
- LOC_Os09g10560
- LOC4352921 (uncharacterized LOC4352921)

Markers, experimental evidence (22):
- LOC4327333 (cytokinin dehydrogenase 2-like): PMID 32616661, 33450933
- LOC4352785 (protein kinase PINOID-like): PMID 30918083, 30926655
- LOC4325650 (AP2/ERF and B3 domain-containing protein Os01g0693400-like): PMID 32554473
- LOC4323914 (protein DOG1-like 4): PMID 32771171
- LOC4333948 (SCARECROW-LIKE protein 7-like): PMID 31146805
- LOC4343840 (cytochrome P450 78A5): PMID 23621326
- LOC_Os02g43010: PMID 12684786
- LOC_Os01g68370: PMID 8193305, 8673344
- LOC4346187 (calcium-dependent protein kinase 21-like): PMID 31220626
- LOC4334050 (protein JINGUBANG): PMID 33345419
- LOC9271988 (protein MEI2-like 4): PMID 32303659
- LOC_Os12g36860: PMID 18686304
- LOC_Os04g33740: PMID 18713381
- LOC_Os07g48560: PMID 19258439
- LOC4329292 (probable L-type lectin-domain containing receptor kinase S.7): PMID 32270203
- LOC4330436 (growth-regulating factor 4-like): PMID 31020332
- LOC4341780 (protein RGF1 INDUCIBLE TRANSCRIPTION FACTOR 1): PMID 31207036
- LOC4345878 (EPIDERMAL PATTERNING FACTOR-like protein 1): PMID 33450933
- LOC_Os01g57890: PMID 12091716
- LOC_Os12g10540: PMID 10528264, 12395189, 16001259
- LOC4346176 (retinoblastoma-related protein 1-like): PMID 31548267
- LOC136355292 (protein BIG GRAIN 1-like A): PMID 32409321
